Phenotype: acid pH resistance: decreased (benzoic acid)
Species: Saccharomyces cerevisiae S288C
Database: Saccharomyces Genome Database phenotype annotations
Parent terms: is a acid pH resistance: decreased

Genes whose perturbation gives this phenotype (1):
- RIM101 (alkaline-responsive transcriptional regulator RIM101): null, classical genetics PMID:19220866
